# central precocious puberty 1

Organism: Rattus norvegicus
Source: Alliance of Genome Resources disease annotations
Evidence codes: IEA electronic annotation

A central precocious puberty that has material basis in heterozygous mutation in the KISS1R gene on chromosome 19p13.

Associated genes (1):
- Kiss1r (KISS1 receptor): implicated via orthology, IEA based on KISS1R (Hsa)

Identifier: DOID:0112310
Synonyms: CPPB1
Parent terms: is a autosomal dominant disease; is a central precocious puberty
